# NOBILETIN

Organism: Homo sapiens
Source: Probes & Drugs

Targets (15):
- FFP: biochemical pActivity 4.6
- RORC (RAR related orphan receptor C): biochemical pActivity 4.95
- ABCG2 (ATP binding cassette subfamily G member 2 (JR blood group)): inhibitor; biochemical pActivity 5.36; cellular pActivity 5.34
- KMT2A (lysine methyltransferase 2A): biochemical pActivity 4.82
- MEN1 (menin 1): biochemical pActivity 4.82
- ABCB1 (ATP binding cassette subfamily B member 1): cellular pActivity 4.94
- MAPT (microtubule associated protein tau): biochemical pActivity 4.6
- KDM4E (lysine demethylase 4E): biochemical pActivity 4.6
- MAPK1 (mitogen-activated protein kinase 1): biochemical pActivity 4.72
- CYP3A4 (cytochrome P450 family 3 subfamily A member 4): biochemical pActivity 4.6
- TAS2R14 (taste 2 receptor member 14): agonist; biochemical pActivity 5.68
- AMPC: biochemical pActivity 5.85
- HSD17B10 (hydroxysteroid 17-beta dehydrogenase 10): biochemical pActivity 4.7
- HPGD (15-hydroxyprostaglandin dehydrogenase): biochemical pActivity 4.55
- ALDH1A1 (aldehyde dehydrogenase 1 family member A1): biochemical pActivity 4.55
